Organism: Homo sapiens
Source: Probes & Drugs

Targets (11):
- HPGD (15-hydroxyprostaglandin dehydrogenase): biochemical pActivity 4.8
- TP53 (tumor protein p53): biochemical pActivity 5.6
- SMN1 (survival of motor neuron 1, telomeric): biochemical pActivity 6.4
- ALDH1A1 (aldehyde dehydrogenase 1 family member A1): biochemical pActivity 4.65
- RAB9A (RAB9A, member RAS oncogene family): biochemical pActivity 6.2
- PHKA2 (phosphorylase kinase regulatory subunit alpha 2): biochemical pActivity 5.2
- PKM (pyruvate kinase M1/2): biochemical pActivity 4.8
- KDM4E (lysine demethylase 4E): biochemical pActivity 4.5
- TSHR (thyroid stimulating hormone receptor): biochemical pActivity 4.7
- NPC1 (NPC intracellular cholesterol transporter 1): biochemical pActivity 5.55
- HSD17B10 (hydroxysteroid 17-beta dehydrogenase 10): biochemical pActivity 4.75

Compound: PD218716
